PMC6606599-41598 2019 45777 MOESM14 ESM.xlsx-SAVA DE Genes Promoter DMRs-Unnamed 29 TBXT
Homo sapiens, Enrichr library Rummagene transcription factors

Study: PMC6606599
Set type: gene sets mined from supplementary tables of open-access papers
Resource: https://rummagene.com/

Genes (441):
HCAR3 WIPI1 NKX3-2 DHRS11 ABL1 RAPGEF1 IRX1 ATP1B1 CCN5 SERPINF1 CD46 COL3A1 SMAD7 DIP2C PEAK1 FNDC3B FAM20C PDGFRL XYLT1 SAMD4A CHD3 TRIB1 CCDC88B MICAL1 PLXNC1
METRNL CXXC4 DLG4 CDC42EP2 EBF4 FAM13C OGFRL1 CHD5 ENPP2 NOVA1 PDE1C TMEM200B SCUBE2 SOWAHB ADAM9 ISL1 CCDC92 AGPAT3 CCDC91 DAB2IP KANK4 LPAR1 DHDDS MRM3 WT1
RGCC STXBP5 AQP1 SERTAD2 IL16 LRAT SORBS2 DENND11 MARCHF2 LIMS1 STEAP1B DDHD2 BMPER NPAS3 EOGT PYGB TSKU HOXC4 GLIS3 LY86 SLC38A2 PEMT SIX1 PMP22 MACIR
ARHGEF7 TBX18 MAP2 EBF2 ITPR1 LAMC2 HADH CCDC170 SLC7A6 SALL2 ARHGAP24 PLEKHA7 ACTA2 TRPM3 GULP1 HOXC9 ATP10A PRXL2C INHBB TMEM204 NTRK2 HSPA12A SEMA4D STEAP1 ANXA2
MSI2 SLFN13 TLE4 CXCL3 NPDC1 ENPP4 PCBP3 SURF4 GNG2 MASP1 SHOX2 PSMC4 NEK6 RNF141 EEF1D NDRG2 FUT4 MAB21L1 TMEM100 SCCPDH NIN SIPA1 CLIP3 S100A10 PLD1
GATA2 SSC5D KCNB1 LRP1 HOXC8 ME1 LACTB CLMP MEGF9 STK17B GATA3 SHMT1 EMCN C6 SLC35G1 FAM111A RSPO3 KCNC4 SHLD2 ACO1 MED13 UGP2 CLDN1 OR4F3 RGS10
HOXA2 ROCK2 CDC14B DENND2A TUBB2A COPB2 HIF3A GLIPR2 OSR1 IRX6 IGFBP2 ANXA2R TWIST1 MTURN P2RY12 LBP LSP1 PHACTR1 HPSE2 SNCAIP SORBS1 ANTXR1 SRGAP1 FSTL3 GOLGA2
PMEPA1 CXCL2 SNTB2 RAB30 RSU1 ANO1 KLF10 FILIP1L SLFN11 TRAP1 MFAP5 FABP5P3 MVD TBC1D9B ESR1 DST GPRC5B DNAH9 ANXA7 RPSA2 SLFN12 COL24A1 SEC31A CBS NT5E
PCDH7 ATP5MC2 DMRT2 LEPR DLAT TTC7B MAN1A2 RRAGC MDK SLC25A52 TMEM94 NATD1 GAS7 COL4A2 PHC1 AHNAK2 HOXA4 SFMBT2 BARX1 CRY2 TBX4 ABCC9 NR2F1 FBLN2 ASAP3
HOXB5 TBC1D16 RPSA SOCS1 NRN1 SLC25A51 DKK2 SIPA1L1 NTNG1 CXCL1 RASGRP2 HOXC6 ADAM22 JDP2 LIMS2 INSIG1 ABLIM3 ANGPTL2 FZD5 PLA2R1 SULF1 PPP1R3B SCN9A NDFIP1 RASSF2
CLSTN3 ELAPOR2 CHODL PTPN18 VKORC1L1 DMRT3 COL15A1 PROX1 AFF3 GOLGA5 BHMT2 PTPRD CORO2B CEBPG GTF2E1 MATN2 SLC31A2 ITGA3 ESR2 HSPG2 CDKN2C OR4F21 ADAM30 ABCA5 PDXK
PITX2 NFASC APBB1IP EGFLAM FABP5 OR4F29 ASPNAT ANXA2P2 USP24 PTPRE ARHGAP45 ARHGEF10 PLET1 LRP5 CYB5R3 SLC29A1 ADCY3 PPP2R1B HCAR2 ADRM1 RIN3 IGDCC3 ALPK3 SEMA6C FBXW7
CELF2 ST3GAL5 RYR2 PEX2 AXIN2 ANGPTL8 NPLOC4 LGALS1 FARP2 GEM EIF4EBP1 ZFHX4 ADORA1 TMEM181 NR2F2 SLC38A10 FRMD4B PRELID2 EHBP1 BHLHE40 CPT1A GYS2 PRDM1 BNC1 CAMSAP1
LOXL2 SMYD2 PNPLA3 CYGB P3H2 ITGB1BP1 IGFBP3 CHD9 ZBTB47 EFNA1 FGL2 PSD3 MSANTD2 FADS3 PLOD2 LNPEP MEX3D FOXN2 MYLK HOXA10 STON2 SLFN12L RAMP2 SEC23A PARP4
ARMC8 CLIP1 MEDAG OLFML2B OR4F16 CACUL1 PLCD3 SOBP FLNC IRX3 ATOH8 IFFO2 LEFTY2 PLAT EGFR HOXD3 ALX1 TBX15 PRKCH MCF2L PDK4 PDE4D MAP3K2 CIDEC GOLPH3
TGFBR2 HOXA11 ALDH1L1 ST8SIA1 NR3C2 HEG1 PRCD TNS1 ABHD2 CCDC57 ARHGAP25 HAND2 IKZF4 RAB3IL1 HOXA9 ZCCHC24 SEMA3G TNS2 ARNT2 ELN BPNT2 DPP8 TP53BP1 SATB2 GATA6
MYO1C IFNGR2 UNC13B CLPTM1L HOXC10 NFIX HOXA3 PRAG1 EN1 USP33 LTBP1 CDC14C BAIAP2 PLPP7 SQLE PLAC9 PLIN4 ITGA9 MGLL ASPH OSR2 LPP ZBTB16 ANK2 SEMA3A
UHMK1 SIX2 ITGAV BCL2 SPOCK2 LEP SPATS2L CMTM6 HERPUD1 FKBP14 FGFR1 HOXA6 MGAT1 GRK3 HOXD8 ZNF423
